Histamine H4 receptor (H4R)
Therapeutic Target Database, clinical trial target

Gene: HRH4
Synonyms: SP9144; Pfi-013; HH4R; H4 receptor; GPRv53; GPCR105; G protein-coupled receptor 105; AXOR35
Class: GPCR rhodopsin
Function: Displays a significant level of constitutive activity (spontaneous activity in the absence of agonist). The H4 subclass of histamine receptors could mediate the histamine signals in peripheral tissues.

Drugs by highest clinical status
Phase 2: PF-3893787 (antagonist); JNJ-38518168 (antagonist); UR-63325 (antagonist)
Terminated: Thioperamide (antagonist)
Investigative: JNJ-10191584 (antagonist); 4-methylhistamine (agonist); improgan (agonist); N-ethylhistamine (agonist); 9-benzyl-6-(4-methylpiperazin-1-yl)-9H-purine (inhibitor); A-846714 (inhibitor); UR-60427 (agonist); HTMT (agonist); [3H]JNJ 7777120 (antagonist); 6-(4-Methylpiperazin-1-yl)-9H-purin-2-amine (inhibitor); N,N-dimethylhistamine (agonist); VUF 8430 (agonist); A-943931 (inhibitor); 6-(4-methylpiperazin-1-yl)-9Hpurine (inhibitor); 2-methylhistamine (agonist); 6-(4-Methylpiperazin-1-yl)pyrimidine-2,4-diamine (inhibitor); Imetit (agonist); [125I]iodophenpropit (inhibitor); (R)-alpha-methylhistamine (agonist); N-[3H]alpha-methylhistamine (agonist); N-[3H]methylhistamine (agonist); (R)-3-(1H-imidazol-4-yl)propyl sec-butylcarbamate (inhibitor); 2-(3-bromophenyl)histamine (agonist); (1H-indol-2-yl)(piperazin-1-yl)methanone (inhibitor); (S)-alpha-methylhistamine (agonist); N-methylhistamine (agonist); Clobenpropit (agonist); burimamide (antagonist); 2-(2-(4-tert-Butylphenylthio)ethyl)-1H-imidazole (inhibitor); impromidine (agonist)
